increased number of nuclear exosome foci
Schizosaccharomyces pombe, PomBase single-locus phenotype annotations

A cell phenotype in which the cell contains more nuclear exosome foci than normal.

Identifier: FYPO:0007686
Synonyms: increased number of Mmi1 foci; increased number of Mmi1 nuclear foci
Parent terms: is a abnormal cellular physical quality phenotype

Genes whose perturbation gives this phenotype (1):
- iss10 (protein Iss10): pir1-SD (amino_acid_mutation, Not assayed or wild type, cell growth assay) PMID:33574613
